Organism: Mus musculus
Source: miEAA, miRPathDB GO Biological process mature

microRNAs (3):
- mmu-miR-222-3p
- mmu-miR-1a-3p
- mmu-miR-206-3p

microRNA set: cardiac muscle cell apoptotic process
